Disease: premature ovarian failure 7
Species: Homo sapiens
Database: GenCC gene-disease validity submissions
Identifier: MONDO:0013065

Genes (1):
- NR5A1 (nuclear receptor subfamily 5 group A member 1): strong (autosomal dominant, Labcorp Genetics (formerly Invitae)) PMID:19246354 PMID:19256354
